Gene list: TG(18:0/15:0/20:2n6)
Species: Homo sapiens
Database: Harmonizome dataset HMDB Metabolites of Enzymes
Link: http://www.hmdb.ca/metabolites/HMDB44709
Set type: metabolite
Association: protein-metabolite associations by manual literature curation
Measurement: association by literature curation

Genes (34):
APOA1, APOA4, APOA5, APOB, APOC3, APOE, CD36, CEL, CES1, CETP, CPT1A, CPT1B, CPT2, DGAT1, DGAT2, LIPA, LIPC, LIPE, LIPF, LIPG, LPL, MGLL, MOGAT1, MOGAT2, MOGAT3,
MTTP, P4HB, PLB1, PNLIP, PNLIPRP1, PNLIPRP2, PNPLA3, PNPLA4, SLC27A1
